Factor: nhr-25 (Nuclear hormone receptor family member nhr-25)
Species: Caenorhabditis elegans
Database: ChIP-Atlas target genes
Method: ChIP-seq peaks within 1 kb of the transcription start site, averaged over public experiments; at most 1,000 genes are listed

Genes ranked by mean peak score (1000):
rpl-35 cdc-48.1 C06A1.6 rpl-3 tasp-1 rnf-113 K01G5.10 rpl-18A cyc-2.1 Y17G9B.5 rpl-15 K11H12.8 K11H12.1 mog-4 set-16 drr-2 iff-2 F54C9.14 tag-340 nhl-2 rps-19 hsr-9 set-21 rpl-7A ska-3
rps-12 rpl-12 lin-54 rps-3A ifet-1 cox-5A egg-5 ZK1248.17 H41C03.3 mig-5 cct-1 serp-1.1 puf-9 atat-2 W09C5.12 his-37 C50F4.6 sec-61.G F32D8.7 F32D8.13 nra-2 lin-53 eelo-2 wip-1 larp-1
spcs-3 K12H4.6 K12H4.5 K12H4.3 vig-1 ztf-7 ins-13 rps-20 ekl-4 Y105E8A.14 C26H9A.3 his-68 his-67 alg-5 lgc-26 epg-9 hsp-90 C47E8.4 C47E8.11 hsp-60 Y22D7AL.10 rpa-2 cct-8 Y55F3AR.2 F02E9.5
K08F11.1 C55C3.8 cbp-1 trf-2 mif-4 ipla-6 ntl-11 vps-32.1 icd-1 C56C10.7 Y80D4G.2 K08D8.6 K08D8.1 rfc-4 eef-1A.1 unc-119 H12I13.6 T27A8.7 eif-3.C trap-3 sec-61.B cnk-1 rpl-11.2 gmps-1 cap-2
F44E5.4 gpap-1 scpr-1 F54C9.9 C34C12.8 tatn-1 F40E3.3 his-66 his-65 his-58 his-57 his-47 lgg-2 cmtr-1 T28B8.1 hat-1 M03C11.3 ndk-1 cert-1 ins-39 ntl-2.1 cyp-31A2 F21C10.10 ttc-7 ddp-1
eef-1G ctf-4 sco-1 lam-1 W03F8.4 C01F1.6 rml-4 clec-9 eef-2 clsp-1 frm-5.2 tra-3 dld-1 nspg-9 rps-15 F36A2.9 Y62E10A.3 hsp-1 clec-196 fbxb-58 his-32 his-31 rpn-3 hsp-110 wrt-5
pcn-1 mcrs-1 atp-1 tba-2 T24D8.6 C47B2.2 tba-1 epn-1 cox-5B his-9 his-26 his-25 his-14 his-13 his-10 rme-4 eel-1 rpb-11 W01G7.4 dnj-9 rps-28 Y41D4B.4 lin-9 Y105C5A.1272 Y105C5A.1268
cox-6B nduc-2 Y71H2AM.20 sqd-1 pqn-51 K11D12.14 Y53G8AM.8 his-48 bag-1 vps-39 fust-1 hst-2 Y39B6A.43 tos-1 ifbp-1 egl-30 C53H9.4 F17E5.2 rpl-37A bop-1 nrde-2 atad-3 rab-18 par-2 kbp-4
imb-3 agt-2 F09E5.3 pie-1 his-6 his-5 fbxl-2 B0511.11 tim-1 Y75B8A.23 wapl-1 htz-1 F48A11.4 tomm-20 hex-3 fbxb-85 tmie-1 epg-7 top-2 npp-3 cls-2 R107.5 sre-47 ppm-1.A plrg-1
wwp-1 icd-2 clc-23 lig-4 akap-17A clk-2 C07H6.2 cpz-2 bet-2 Y20F4.8 set-4 mrck-1 spc-1 K02D10.4 set-26 tsr-2 Y105C5A.1 nlp-4 F59C6.18 rpl-22 ify-1 unc-85 rab-7 pro-1 mex-1
W03C9.5 his-4 his-3 rpl-41.2 rpl-41.1 gnrr-1 dnsn-1 C24H12.4 Y54G11A.2 F55H12.7 F44E7.4 zyg-11 rps-24 rps-23 dpm-3 dpy-23 hsp-3 C15H9.5 sec-15 C28G1.2 ppm-2 F02C12.3 F59A6.11 F07H5.13 fdx-2
Y73F8A.26 ftt-2 syx-5 F55A11.1 Y57G11C.8 pkhm-2 his-18 his-17 frpr-13 F36A2.7 vha-12 mans-3 ash-2 nosr-1 fbxa-75 wve-1 mtm-3 R06C1.4 sym-4 slrp-1 prp-19 emb-1 K10D2.5 rsl-24D1 Y59A8B.24
his-44 his-43 his-16 his-15 his-12 his-11 rbc-2 ndua-8 Y54F10AM.15 F26F12.3 Y57G11C.22 drap-1 F39E9.14 let-70 klc-1 atg-7 D2021.4 T26A8.4 pdtf-1 zfp-3 wee-1.3 Y53C12A.6 Y53C12A.11 F08G2.5 his-50
his-49 his-28 his-27 K06C4.1 F07B7.8 rps-15A polh-1 F53A3.7 F28C10.3 F46H5.2 his-54 his-53 his-52 his-51 his-22 his-21 his-20 his-19 mdt-19 apb-1 kin-20 his-60 his-59 ruvb-2 T22D1.18
malt-1 ceh-38 swp-1 rpl-23 tub-2 srh-76 Y71G12A.5 cdk-7 hpo-2 Y25C1A.8 K02A6.3 clu-1 prp-40 rps-4 eef-1B.1 aco-2 Y43B11AR.3 hmgs-1 F25B4.4 rpsa-1 rbg-3 B0393.8 haf-3 F57A10.2 vha-8
C17H12.2 wshc-2 jun-1 C16D2.1 tag-65 ccz-1 set-25 attf-2 F09G2.2 pdhk-2 nurf-1 K11D2.4 ubxn-3 F13H8.2 snrp-3 T01D3.3 W02D3.4 W02D3.13 ndab-2 mdt-6 Y57E12AL.6 Y57E12AL.1 abcf-2 T27E9.2 mltn-8
ZK6.8 mai-2 B0546.4 nhr-31 wbp-4 F56G4.6 cyn-3 glit-1 dnj-14 mec-6 Y1A5A.1 C36E8.6 trap-2 ile-2 dnj-13 F54D5.9 ubc-6 aka-1 cebp-1 prx-1 T10B5.3 mgrn-1 Y43F8B.2 R12E2.11 Y87G2A.18
Y87G2A.1 cup-14 ndub-8 ZC506.1 sec-3 hlh-11 F18E3.13 F18E3.12 Y18D10A.4 metl-1 ngat-1 Y73B6BL.29 sucl-1 eif-3.B zip-2 F56C9.10 tmem-107 srh-17 rps-26 rps-10 tmem-39 pfd-1 Y57G11C.5 F01G4.6 Y24D9A.6
ZK1053.2 mek-5 C37A2.8 aakg-5 nduf-11 F58D5.5 rab-14 nipi-3 Y57G11C.1130 pafo-1 T22C1.11 F56H9.2 wdr-23 rpl-6 arrd-19 F35F10.1 ZK1290.5 swsn-3 wdr-46 rgs-8.2 Y62H9A.7 his-62 his-61 T07F10.3 pdi-6
ttc-4 prp-8 lgg-1 cdc-14 bath-42 C17G10.13 C17G10.1 spcs-2 mrg-1 T23E7.6 spas-1 met-1 C43E11.12 mrps-7 Y57G11C.3 nhr-25 F54F2.6 mrpl-28 asp-19 T07E3.4 B0205.9 cdo-1 enee-1 nra-3 dpl-1
T23G7.2 phm-2 aak-2 akt-2 mrps-21 jmjd-1.2 F29B9.11 pabp-2 marc-3 vps-72 C17E4.11 sec-24.1 gar-2 atx-2 Y94H6A.3 F47D12.9 ecps-1 F09E5.8 T07A9.14 pph-4.1 Y75B8A.31 uggt-1 rsp-2 rsp-1 rpb-3
pas-4 Y39G8B.2 C02E7.7 C02E7.6 vps-4 ears-2 uncp-18 syf-2 ahsa-1 K04G7.1 C01G10.7 ogt-1 miz-1 col-72 chd-7 rpl-13A npp-18 lias-1 spin-2 C39E9.8 his-64 his-63 cept-2 gldi-8 EGAP1.1
phip-1 cids-2 ubc-7 snr-4 npp-8 gfi-3 cts-1 M163.8 M163.11 rsp-4 ndx-6 rpl-5 col-38 pqn-59 vps-22 tdo-2 C28H8.2 C27F2.9 eef-1A.2 tre-1 dad-1 rde-2 pfd-6 atp-2 W01D2.3
F55D12.1 C34E10.12 C34E10.10 smr-1 lbp-9 klp-6 nlp-24 hsp-12.3 F38E11.9 B0284.3 ima-2 epg-8 cdk-5 cdc-6 acin-1 hrpu-1 atf-6 cpt-2 C08F8.9 rbd-1 T23F6.3 F14E5.8 D2023.1 C18B12.4 mfsd-13.1
imb-1 spe-46 nhr-14 hgo-1 nol-56 simr-1 pbs-1 K08D12.3 C06A5.3 rgs-8.1 hrpa-1 pmk-2 cpn-3 Y51B9A.5 C06B3.7 C06B3.6 nhr-47 dnj-19 F20D12.12 his-24 C53C11.4 Y53G8AM.2 unc-16 ZK1098.12 jtr-1
asb-2 Y77E11A.7 spk-1 rheb-1 B0464.9 npp-14 dsh-2 cel-1 czw-1 umps-1 thoc-7 rpl-29 rpl-21 C14B9.10 B0513.4 hda-6 F41H10.4 R02E4.3 smu-1 rfip-1 kin-14 rps-16 mut-15 fib-1 nhr-35
pde-12 ubql-1 pdi-3 nhr-142 nhr-119 F44E7.9 rpl-9 pinn-1 lpd-7 hmg-1.2 usp-4 E01G4.3 fahd-1 ZK688.5 srpa-68 srh-16 ccar-1 allo-1 T24B8.3 maa-1 C18D11.3 rpl-23A.2 C34B7.1 vps-25 cyp-13A2
hpr-17 M60.4 F32A11.1 zip-1 glo-4 ZC204.13 atg-9 vps-37 siah-1 C55A6.7 T26G10.1 Y23H5B.3 nlp-33 T19C4.24 Y39E4B.6 rpl-10a Y71F9AL.9 B0410.3 rpl-36A nuo-1 nbs-1 C09H10.4 ubc-25 nduf-2.2 dlc-1
pole-3 K07E3.4 fln-2 C36E6.2 acp-5 hrpk-1 scpl-3 R11.4 nhr-1 usp-39 nhx-5 nep-18 pqn-27 crh-1 rps-27A lsm-6 din-1 egas-1 chmp-7 Y56A3A.7 lin-66 F10E9.7 F10E9.5 F10E9.4 hyls-1
hpo-9 fbxb-72 eor-2 F17C11.4 cyc-1 H05C05.2 pqn-21 nhr-57 cye-1 nos-3 nol-10 edc-4 cec-5 Y53C12B.1 srh-246 T13C5.6 dbd-13 C14F11.7 scyl-1 Y20F4.4 C27C12.4 C27C12.1 tag-281 tag-280 vhp-1
crt-1 rpl-31 sac-2 sms-2 arr-1 K01A2.5 gmeb-1 sma-9 mig-38 gbh-2 F40F11.3 F09C8.2 algn-5 Y45G5AM.9 Y48G10A.2 K07C5.3 K07C5.13 jhdm-1 ubq-2 rab-5 nmat-2 frg-1 ZK1010.2 R09E10.13 sri-5
sas-4 rsr-1 mdl-1 F10E9.11 F10E9.10 tbc-6 let-526 glel-1 pifk-1A F48C1.3 C14A11.9 dnj-11 F38A5.2 dyn-1 sdha-1 klp-18 cogc-2 ucr-2.1 nmat-1 misc-1 B0432.10 sly-1 sip-1 rpl-14 ska-1
rpn-11 cyn-10 Y106G6H.16 K07D4.2 F27D4.7 F27D4.4 ran-5 mbk-1 meic-1 R12C12.6 dhs-25 D1005.4 D1005.10 ZK673.2 mcm-4 Y39G10AR.32 hrpu-2 C05C10.3 glam-1 C49A9.10 snrp-40.1 F08G12.3 klp-13 atp-3 F27C1.2
epc-1 Y111B2A.12 mrt-2 T13G4.4 nhr-105 dpy-31 sptf-3 ZC13.1 pqn-70 efl-1 T22B7.22 T14B1.1 lsy-13 gtsf-1 oga-1 fum-1 mup-4 F53C11.5 sop-3 mrpl-55 his-56 his-55 his-46 his-45 rps-3
sna-3 mans-1 lin-49 fzr-1 R04F11.5 R04F11.2 seip-1 nhr-87 nhr-146 ceh-20 unc-108 mboa-7 git-1 ZK909.3 W04C9.4 glr-6 fah-1 eas-1 dbt-1 ccch-1 rbm-25 W04D2.4 T28H10.1 F59C6.16 F33E2.4
str-52 srbc-20 tmed-10 szy-20 C18E9.5 spr-2 nhr-94 nhr-152 urm-1 tra-4 taf-11.3 grk-1 F19C6.2 his-74 gtbp-1 glt-3 K08F4.3 mrpl-15 nucb-1 cyn-1 srz-32 H18N23.2 mcm-3AP skn-1 rsp-6
C33H5.13 unc-23 tbc-14 ced-5 F01D4.5 pkc-3 cct-6 alh-9 sop-2 F21D5.7 F21D5.6 supr-1 dnj-28 dhhc-3 B0035.21 rsu-1 panl-3 mask-1 arl-5 zip-4 ufd-3 nol-58 C05C10.5 col-145 col-144
M02F4.2 Y42A5A.3 K10B2.4 rps-17 nhr-49 mppb-1 fem-3 lin-28 cpf-2 F38B7.3 F38B7.17 spat-3 Y47H10A.4 F36H9.2 C06A6.2 bli-4 rbm-39 atg-3 lron-10 hpr-9 ddx-17 aip-1 F16B12.6 sdc-2 trm-2A
pak-2 C45B11.9 C45B11.8 vps-60 F41E6.15 F25H9.7 ppcd-1 trpp-9 F10D7.5 Y38E10A.24 Y38E10A.22 lrpr-1 lnkn-1 famh-136 fau-1 rpl-39 C26F1.3 rpn-9 T06D8.9 W06H8.6 kin-29 hsp-6 C37H5.5 F09F7.6 vbh-1
mrpl-17 Y54E10A.6 phdh-1 txbp-3 T02E1.2 vtip-1 rpl-38 adh-1 T09F3.7 C54E4.5 C52G5.2 C34D1.4 pigm-1 pgph-3 pgph-2 B0491.6 ucr-2.2 gei-4 nasp-2 hsp-25 C50B6.3 amx-3 acs-12 T01C8.2 otub-2
